Organism: Mus musculus
Source: TFLink, small- and large-scale evidence (part 1 of 5)

Targets (15111):
Chsy3, Kctd20, Ccdc30, Lgi4, Akirin1, Camkk1, Acoxl, Ubn1, Sdf4, Serac1, Castor2, Fam162a, Mob3c, Add1, Rexo2, Mon1a, Elk4, Rint1, Nans, Dnpep, Nsd2, Slc25a23, Hrob, Igkv9-124, Txnrd1,
Mdfi, Snapc2, Dock3, Prkdc, Npas1, Dusp4, Trmt2b, Pfdn2, Wdfy1, Calm2, Eif4e2, Abt1, Hoxa2, Itk, Cdkl2, Tango2, Depdc1a, Ighm, Angpt1, Bambi, Cnih4, Acsl3, Tigd3, Inpp5b, Echdc3,
Asic1, Rgr, Dhx32, Sh3pxd2a, Naa60, Ccdc184, Gpm6b, Tex9, Cmc2, Unc93b1, Gnb4, Adap2, Eomes, Plk1, Asphd2, Magoh, Acvr1b, Lrrc46, Znhit2, Micos13, Fam221a, Actr2, Aacs, Sdad1, Defb11,
Hspa4, Mex3a, Helt, Pstpip1, Prss41, Zfp81, Vps13a, Lyset, Hspb9, Adamtsl2, Nr0b1, Cers5, Ldb1, Actr3, Spag8, Nmnat2, Mrpl28, Hsd17b13, Zp1, CN725425, Lrrc10b, Ddx43, Abcg4, Snrpd1, Jag2,
Mef2b, Arrb1, Tbc1d14, Psmd4, Sema4a, Ccdc91, Mpv17l, Matk, Gm12185, Creb1, Fn1, S1pr5, Ercc4, Cirsr, Cdc27, Gm10840, Gtf2h3, Prkd1, Alpk3, Cavin1, Crispld2, Gm19426, Elovl2, BC106179, Scn9a,
Fam32a, Rpl14, Txnl1, Fosl2, Abca12, Umodl1, Pard6a, Sel1l, Wdr3, Slc25a33, Prickle2, Zdbf2, Lrp2, Khk, Bckdk, Asxl2, Tert, Edn3, Lsr, Irf3, Vapa, Or6d12, Snrpe, Rpl37, Dynlt3,
Sema6d, Camkk2, Zfp689, Prkag2, Ecel1, Vash1, Unc45b, Sapcd1, Pth1r, Cfl2, Nedd4l, Rnf151, Larp4b, Zdhhc24, Trappc3l, Il10rb, Ttc7b, Eda, Atp6v1g1, Slc6a5, Ramp2, Plekhg4, Morn4, Dmrta2, Tmem70,
Spmip11, Meis1, Pcdhgc5, Exosc9, Gpr3, Zmynd8, Lonrf2, Ngp, Xntrpc, Dnase2a, Tacc2, Nthl1, Endod1, Pms1, Zfp764l1, Asprv1, Mta3, Mageh1, Inpp5f, Or11m3, Msl1, Ildr2, Zfp94, Trav1, Diras2,
Wnt6, Sfxn4, Fxyd4, Dnajb3, Mtarc2, Vamp8, Rpa3, Tomm5, Anks1b, Samd1, Txlna, Dnlz, 9230106D20Rik, Tigit, Mypop, Ano2, Cln8, Atf4, Dhx29, Fam241b, Nbdy, Commd2, 4930455H04Rik, Pdcd5, Ctnna3,
Fbxw9, Kpna2, Togaram2, Abcd2, Six4, Gspt1, Lztr1, Gm14401, Snf8, Asph, Ror2, Snai3, Tmem79, Gpd1l, Rabggtb, Gp9, Plcxd2, Wdr74, Cyb561a3, Ssr3, Ift27, Ralgapb, Cnot3, Fcrl5, Septin12,
Zfp808, Flt1, Spaca6, Stard9, Prrc2b, Fis1, Kcnj2, Otud6b, Nln, Slc7a11, Pik3cb, Fam209, Hrc, Marchf1, Cnot4, Ift38, Fmn1, Siglecg, Wnt3, Grb2, Cpsf1, Smg9, Pigx, Rtl6, Pprc1,
Pecam1, Txndc15, Pepf, Rapgef3, Btnl2, Rsph14, Sephs2, Adam10, Gm11110, Atp6v0c, Cpne9, Smim19, Styxl1, Slc75a1, Cacybp, Phrf1, Tmtc4, Gtf2f2, Rdm1, Gins3, Lzts1, Slc14a1, Trim56, Slc25a1, Mpdz,
Syce1, Or9s14, Snrpc, Lrrc2, Ints6, Dnajc25, Eya2, Pdhb, Pom121, Apc, Il21, Trank1, Efnb3, Foxa3, Pld5, Gdpd3, Spdef, Cdh1, Cntnap5a, Iqgap3, Rps26, Vwa3b, Ppm1f, Klhdc3, Catsper2,
Eif5a2, C8g, Smc1a, Cpt1b, Zfp947, Ceacam2, Sln, Zfp715, Csnk1a1, Gpc3, Armcx5, Gm26620, Tmem108, Rpl32, Mecom, Xpo4, Snta1, Nebl, Pgpep1, Lrch1, Sycp2, Cimip3, Grwd1, Mpped2, Dusp10,
Pacsin3, Eif5b, Ktn1, Hipk3, S100a2, Hoxc13, Gde1, Smap2, Bnip3, Kdm1a, Rhoa, Parp3, Phb2, Tmem258, Tbc1d12, Trp53inp1, Poglut3, Fryl, Aff2, Prdm11, Il6ra, Sp7, Galk2, Tnfrsf21, Bst1,
St3gal2, Ass1, Met, Kbtbd2, S100a9, Mtnd3, Nr3c2, Sun3, Marveld1, Gpr37l1, Aif1l, Sim1, Dph1, Slco1a5, Prrt1b, Cntnap5b, Aldh4a1, Zfp981, Rrm2b, Cops3, St6galnac3, Selenov, Slc30a3, Gpr132, Slc22a8,
Pde4b, Rnmt, Mdfic, Zfp426, Runx3, Herc2, Stk10, Sp4, Cul3, Sstr4, Krt222, P4ha3, Gclc, Ly75, Sars1, Trip13, Rad1, Pdk3, Irf2bpl, Mov10, Usp49, Ralgapa2, Ptdss2, Rce1, Exo5,
Rab2b, Kif6, Cenph, Plk4, Septin10, Nsmaf, Tulp2, Mterf4, Setx, Kansl1l, Mdc1, Setd7, Clca3a2, Fbrsl1, Psmg2, Zbtb22, Susd3, Dnah14, Ptpa, Ube2i, Smg1, Bach1, Gldn, Klf7, Foxb2,
Serpinc1, Mien1, Impact, Tsen34, Pter, Or5c1, Cnpy4, Dnaja2, Pibf1, Tnfrsf11a, Sirt6, Tmco6, Med26, Morc3, Nrn1l, Chst15, 2610318N02Rik, Drg1, Fuca1, Sec61a2, Rbm43, Ddn, Dzip3, Hoxb9, Tmem184a,
Itga2b, Gm527, Med4, Nfatc3, Nkx1-2, Pwwp3a, Shisa8, Usp28, Prpsap1, Pi4ka, P2ry10, Klhl7, Slc2a8, Serpine2, Stil, Chpf, Skida1, Fbxl9, Aldh16a1, Csrp1, Pitx2, Acsbg1, Odaph, Tmem184b, Lysmd3,
Pygb, Irf8, Klhl14, Mgat4c, Tomm40, Acad12, Tbata, Acvrl1, Esrrg, Traf3ip3, Srf, Ctsl, Gsg1, Mfhas1, Qrfpr, Itga7, Ctla2b, Rcn3, Spic, Anapc2, Ttll9, Atg9b, Slc16a10, Col4a2, Cbl,
Cd8a, Zfp87, Stard3nl, Cul5, Gnpda2, Prpf6, Cenpa, Atg2b, Mmgt2, Kdsr, Zfp493, F2r, Por, Med13l, Pus3, Mamld1, Zswim4, Pak2, Med18, Kank3, Ubr3, Zmynd12, Cdk5r2, Tulp4, Herc4,
Tbc1d13, Tekt2, Sox18, Selenbp1, Lrig1, Lpar1, Cracr2a, Cep57l1, Vamp2, Erlec1, Maob, Fkbp9, Cbln3, Zcchc17, Krt23, Snrnp35, Drc10, Smndc1, Zfp422, Epm2aip1, Cd34, B4galt5, Hectd2, Lyar, Ddrgk1,
Rpl24, Fem1a, Nkx2-2, Hs6st2, Prrg2, Prr23a2, Vcf2, Slfn14, Arhgap17, Tram1, Spata21, Ccdc148, Mras, Adnp, Lig3, Gnmt, Map3k15, Hira, Entpd3, En1, Mavs, Mroh3, Tnfaip8l1, Sppl2b, Fbxo47,
Ccdc136, Tmco1, Zfp174, Chd1, Plcl2, Edem1, Dnaaf1, Gnptg, Kcnf1, Btg2, Shroom3, Trim45, Srebf1, Tmem126b, Mkrn2, Ube2h, Colec11, Zfp36, Zfp28, Cox14, Bend7, Nxph3, Cst3, Bmp5, Commd1b,
Acer1, Aars2, Ankrd22, Map9, Cdr2, Tmem132b, Ephb1, Gm5617, Sfpq, Dpy30, Ephb2, Tnrc6b, Erich2, Mki67, Tafa3, Srrt, Jrkl, Gadd45a, Prkg1, Rsu1, Hspa1a, Spata31d1e, Bhlhe41, Fkbp14, Plek,
L3mbtl4, Fam120c, Dlx3, Pappa2, Fance, Cfap58, B3gnt2, Hoxa4, Pick1, Atp2a1, Sbds, Efhc2, Lhfpl3, Ift122, Rasal3, Tbc1d17, Nrf1, Pet117, Ppm1b, Spring1, Rerg, Slc26a6, Polh, Wwtr1, Acbd7,
Stpg4, Gask1a, Afdn, Rassf2, Adk, Armcx1, Mpp2, Mtrex, Maf, Cdc45, Pgd, Mst1r, Ccdc88c, Nat10, Ndufb5, Ednrb, Dnhd1, Exoc4, Il6, Rgcc, Ablim1, Cep97, Dolpp1, Glis2, Thoc3,
Arl5b, Snrpn, Pkn1, Tlk2, Spag4, Sfxn2, Comt, Plekhd1, Chordc1, Dph5, Pgap2, Nol11, Fxyd3, Mdh1b, Psma7, Ercc8, Ecm1, Slc39a11, Hmg20b, Tcam1, Mgme1, Zfp346, Rims2, Runx1t1, Etv1,
Acp1, Nub1, Fam229b, Rbm45, Snhg16, Inppl1, Rbpjl, Slc25a40, Naa50, Sema4d, Rnf144a, Rab3il1, En2, Fxn, Upk3a, Rarg, Gch1, Rufy1, Slc10a5, Cep152, Pierce2, 9330159F19Rik, Prlhr, Phlda2, Traj48,
Nsa2, Edaradd, Cdc37, Ank3, Yrdc, Coa7, Ints13, Rab11a, Trav12-3, Snx20, Spata20, Spata2, Gclm, Ttf2, Ndufa11, Olig2, Coch, Farp2, Rsrc2, H6pd, Rgs9, Sir2l1, Pbk, Dnah9, Fhod1,
Psmd13, Cpeb1, Mgst3, Adam32, Nudt7, Nf2, Ap3s2, Hmgb1, Trim14, B3gnt8, Alg12, Txlng, Or8k24, Ccnt1, Dlx1, Rpl18a, Slc29a4, Kcne1, Abca5, Sfi1, Ssrp1, Tmem130, Lhfpl6, Slc7a2, Ccdc125,
Utf1, Npy4r, Ffar2, Ncoa7, Ang, Tox3, Igfbp7, Ppp1r3b, H1f7, Krtap12-1, Fam110d, Hspd1, Slc26a5, Mark4, Gpr84, Rpn1, Dhx9, Arl3, Tsc22d1, Trpm4, B9d1, Zrsr2-ps1, Ralb, Cldnd1, Fmn2,
Map3k1, Pou3f3, Zfp235, Fmnl1, Fam168b, Ssbp1, Acadm, Mif4gd, Micu1, Taf13, B230104I21Rik, Slc12a2, Maskbp3, Ubqln4, C1rl, Zfp68, Med7, Gcfc2, Pnpo, Xcl1, Snx18, Shcbp1, Hars2, Il4i1, Tmem160,
Capza2, Eif3i, Epha2, Rbl2, Ccn6, Stau1, Prcp, Raver2, Arb2a, Scarf1, Mgam, Fam20a, Spata18, Actl6b, Itgal, Oip5, Fxyd5, Zfyve21, Psmd1, Gsto1, Pcbp2, Zfp759, Cdc42bpb, Cib1, Nipal3,
Gpr34, Atic, Cacul1, Ddx47, Pofut2, Pms2, Kif1c, Rab26, Ift56, Nsrp1, Ifi35, Serpina3i, Kif22, Gm28308, Eif3j1, Zfp932, Pilrb2, Tnfrsf1a, Igtp, Rnf111, Ogfod3, Ikzf3, Dusp23, Ackr4, Zfp414,
Cd63, Tdrd7, Hmgn5, Med21, Ppp4r4, Opcml, Srxn1, E030030I06Rik, Tlr2, Col1a1, Elmod2, Abhd12, Eif2d, Cux1, Nkpd1, Zfp729b, Dnah1, Knl1, Tfpt, Syt1, Ormdl3, Hemk1, Tex52, Parp9, Pla2g3,
Gart, Scap, Trp73, Galk1, Lsm10, Pex14, Naa12, Itgb6, Mtln, Stxbp5l, Pgm3, Aifm3, Sspo, Secisbp2l, Hdac7, Cdc37l1, Kif7, Klhl11, Mns1, Pnkd, Psmb5, Gpkow, Cchcr1, Tesk1, Slc24a3,
Miga1, Pir, Pja2, Hormad1, Sf3a3, Lbr, Itga11, Vkorc1, Nrdc, Grik2, Egr4, Bloc1s5, Ddx3y, Arid1b, Rasgef1a, Sra1, Fam228a, Igkv7-33, Syt11, Alyref, Nanos1, Stra8, Zmat4, Xrcc4, Kalrn,
Popdc2, Itsn2, Pomt2, Sh3glb1, Cdkn2b, Rab24, Scx, Sacs, Fus, Tbc1d32, Ube2s, Calhm5, Jam3, Mto1, Cstdc1, Zbtb37, Crtc2, Rbpj, Tmem200b, Igkv2-109, Sptbn1, Cst5, Dkk4, Nprl2, Hdac4,
Toe1, Rnaset2b, Grcc10, Rybp, Tnnt2, Mettl8, Chmp2a, Dmbx1, Mettl17, Aspm, Filip1, Nucb2, Epc2, Klhl31, Clint1, Adra1b, P2ry6, P2ry2, Cd22, Axl, Itgb3bp, Aph1c, F8a, Myof, Spon1,
Ahnak, Msx1, Slc17a8, Cacna2d1, Crem, Mospd3, Fdx2, Aatf, Cyfip1, Cnppd1, Atg7, Atxn1, Snrpa, Mab21l2, Vps26c, Ergic3, Patl2, Bnip5, Snapc1, Gm5464, Nkapd1, Bend6, Gm9949, N4bp2l2, Uxt,
Tmem131, Cwf19l2, Opalin, Eloa, Cfap97, Cebpa, Sncb, Gm26965, Pdgfc, Htr3a, Batf, Mtx3, Edn2, Sorl1, Fndc7, Ywhag, Dimt1, Irs1, Adora3, Plscr3, Dlc1, Gnl2, Otud7a, Lrp1, G6pc1,
Tpgs2, Pdzd8, Mtch2, Gm20532, Myorg, Comtd1, Zbtb20, Spred3, Ctsf, Tzmp1, Strada, Rbm20, Zfp37, Rps19bp1, Pnp, Il1b, Rap2c, 6820408C15Rik, Ca5a, B3galt5, Garin1b, Psmd2, Scand1, Hivep3, Lratd2,
Morn1, Nek9, Hjv, Ssna1, Col1a2, Acbd3, Disp1, Zfp819, Ighj4, Fam76a, D930020B18Rik, Upp1, Hdgfl2, Chrna10, Adamts2, Eef1akmt3, Mynn, Pla2g5, Slc20a2, Eif1, Nlgn1, Cask, Spa17, Tomm40l, Sash3,
Ifi206, Pgrmc1, Bcl10, Emx1, Rasa4, Etl4, Ampd2, Cfap157, Fgfr1, Scn3a, Inava, Ankle1, Ighmbp2, Commd7, Rnf181, Asrgl1, Fbxw7, Abcf3, Itgav, Slc1a6, Stx11, Ecsit, Prkab1, Rbmxl2, Gm10160,
Hacd4, Adam15, Tbc1d1, Fam72a, Mark2, Gspt2, Hnrnpl, Abhd6, Tmed8, Ankrd40, Cfap73, Snx13, Prepl, Zdhhc20, Cdkl3, Sema5b, Etfrf1, Atp5mc1, Gabbr2, Ccn1, Ighd1-1, Tbc1d19, Dmap1, C1galt1c1, Cdk15,
Prkch, Rpl13a, Lpin3, Psrc1, Gm9958, Tnfrsf13b, Sh2d4b, Pcolce, Mrs2, Slc20a1, Hoxa10, Arhgap4, Entpd6, Mroh6, Nasp, Pbx1, Tmem263, F930017D23Rik, Slc25a16, 2810408A11Rik, Homer2, Fbn1, Cab39, Rab20, Wnt9b,
Polr1e, Selenoi, Fam229a, Astn1, Ptger3, Clmp, Lemd3, Iqsec1, Emilin2, Ltb, Zfp280d, Ptpn21, Rhoh, Cab39l, Lgals3bp, Zbtb32, Scrib, Iglv3, Ppp4r3b, Vhl, Ubl7, Kdm4d, Tmed1, Tet3, Grina,
Synpo, Ccdc149, Cabcoco1, Atp13a1, Umps, Scaf1, Greb1l, Ttc33, Rgs11, Sult1a1, Ahcy, Pbld2, Crlf1, Terb1, N4bp1, Rnf224, Trmt112, Hcn1, Sema6a, Gabpb2, Hspa1l, Tmem145, Braf, Mpp3, Ddx17,
Kdelr2, Lrrc55, Zc4h2, 4930503L19Rik, Iglv1, Slamf8, Ints10, 2410002F23Rik, Dach2, Ccser1, Lrrc7, Utp3, Gak, Hmgb2, Kndc1, Tceanc, Osbpl7, Misfa, Per3, Minar2, Patj, Arhgap1, Scin, Calcb, Prr12,
Lrrk2, Prdm6, Adamts18, Ttc21b, Sil1, Dcbld2, Ywhah, Adar, Ca11, 9130213A22Rik, Tcp1, Prkar2a, Actbl2, Dhx16, Slc25a34, Gm6658, Ern2, Slc25a51, Dhx35, Lcmt1, Pja1, Rasgrp3, Slco4c1, Tent5d, Cep112,
Cer1, Wdr25, Ttc39b, Pcp4, Hacl1, Pamr1, Baiap2l2, Pilrb1, Eva1b, Tubb6, Traj11, Acot1, Mzf1, Armh1, Mt-Cyb, Shh, Spata3, Gm28051, Pglyrp1, Bfsp2, Gda, Gpr75, Sync, Usp47, Nicol1,
Zfat, Spag5, Tnfrsf9, Zfp36l3, Trbv31, Msmp, Satb2, Bicdl2, Klhl35, Zmym5, Wdr83os, Atp6v1e1, Yy1, Pecr, Golga1, 4933407L21Rik, Tusc2, Dennd11, Micos10, Ramp1, Ciapin1, Steap4, Kif2c, Rap1a, Dbil5,
Clic3, Unc13b, Cox5a, Sike1, Arhgap29, Atp6ap1, Atp8a1, Fitm1, Zc3hav1, Chsy1, Sorcs1, Dqx1, Plekha4, Exosc7, Ttn, Unc119, Ap1s3, Mzb1, Myo1f, Cdk11b, Atl3, Anapc7, 2410137M14Rik, Ovol1, Timp3,
Ifi203, Cstf2, Tmem164, Aff4, Mcm4, Asphd1, Cd27, Mlxip, Impdh1, Plpp1, Pip5kl1, Cadps2, Golgb1, Slc35f1, Ralgapa1, Ftl1, Cp, Dapk1, Fbxw10, Fancm, Slc1a2, Hbp1, Rassf8, Tcf7, Nfe2l1,
Tafa4, Parp6, Prkcz, Lyn, Klhl26, Cdk14, Ube2k, Chd5, Gm11149, Gypc, Comp, Cerk, Dennd4b, Hspb3, Rps8, Samd3, Camk4, Gm2897, Ccdc134, Bltp3a, Agbl4, Klhl21, Dpp6, Ncf2, Fam184a,
Dlx6, Dcp2, Borcs7, Rubcn, Krtap10-22, Cebpe, Foxo1, Tgfbr1, Fam187b, Sdcbp, Acp2, Dsn1, Serpinb9c, Rap1b, Asic2, Or2l5, Meiob, Utp18, Glcci1, Tsku, Trdv2-1, Zfp935, Mbd4, Fkbp1b, Ppp2r5c,
Timcc, Inpp5d, Eif1ad, Ppfia3, Tssc4, D430041D05Rik, Nlrp6, Hoxc10, Entpd8, Tgif1, Dusp5, Zbtb2, Rbm33, Phka1, Iah1, Srebf2, Mepce, Tnp2, Kctd10, Adgrb3, Adamts7, Atp1b1, Pias2, Mllt11, Mn1,
Hdac8, Unc119b, Or1e34, Nos1ap, Snrpb2, Ldlrad4, Bcl7b, Samd14, Rtca, Fgf6, Lhx4, Cd46, Pcdhga11, Tmem240, Gtf3c2, Cela3b, Zfp750, Vmp1, Cbx8, Wdr43, Fem1b, Slc7a6, Fundc2b, Atp1a3, Scamp3,
Gpbp1l1, Arrdc2, Trip10, Gnl3l, Deup1, Col6a6, Get1, Coq9, Etv6, Abhd17b, Ensa, Xab2, Bmp7, Ywhae, Nup42, Ercc2, Xpo6, Dop1b, Ptgs2, Crip2, Fcrl1, Msh5, Ugt1a2, Dhx37, Zfp945,
Apaf1, Hck, Fam174c, Marf1, Slc23a2, Ophn1, Trim34b, Gm10190, Irx5, Wnt5b, Cope, Ubap1, Rtn3, Lhfpl7, Vat1, Chrnd, Insc, Klhl40, Atp5f1c, Trnt1, Krit1, Ppp2r5e, Faxc, Masp2, Lpcat3,
Ndufa6, Hnrnpab, Btf3, Wnk4, Dclre1c, Lrrc38, Sod1, Lrrc8a, Atp6v1f, Tmem88, Nherf1, Dipk1a, L3mbtl1, Micu3, Igsf3, Myo5c, Tmod3, Samsn1, Sod2, Nhp2, Cand1, Traf3ip2, Gm43552, Sim2, Dnmt3b,
Eml3, Gpbar1, Flt3, Sumf2, Ube2d3, Map4k1, Ctsw, Clvs1, Npl, Elmo2, Tnpo1, Cdh10, Spata17, Klhl20, Adat1, Gfod2, Inhbb, Ccdc187, Tgs1, Hdac11, Slk, Nek3, Zfp9, Slc4a10, Chrm1,
Zfp169, Emilin1, Mtss1, Defb1, Utp23, Kcnk6, Oprl1, Rnf115, Rttn, 2310061I04Rik, Rps15a, Ccdc93, Cyba, Srbd1, Hpca, Epb41l2, Pot1a, Fstl4, Pfdn5, Nup160, Nat8f1, Pan3, Hpd, Ttc6, Aprt,
Fbxo9, Ano4, Lrrc52, Shfl, Havcr2, Midn, Tpm2, Tln1, Cfap210, Chmp4c, Ppp2r2a, Ccr4, Gm42543, Or13c25, Immp2l, Treml1, Cfap91, Zscan25, Dkk1, Cyp4f18, Dhx8, Rprd2, Gm5089, Lcorl, Trim63,
Ireb2, Grid1, Aqp8, D16Ertd472e, Mmp9, Kpnb1, Blmh, Ube2j2, Acadsb, Kbtbd12, Uri1, Gpr45, Ifngr1, Actn2, Trp53tg5, Cilk1, Tpbg, Gls2, Cdc40, Bsg, Hs6st1, Scg3, Ttc5, Hsdl1, Ttc21a,
Garem2, Pdcd11, Arhgap39, Smyd1, Rap1gap2, Rps6ka6, Rpl37a, Zfp607b, Hmox1, Tubgcp4, Scn2b, Lypla2, Actr6, Itpripl2, Rnf128, Mims1, Mrgpra6, Wdr59, Cyb561d2, Tmem50b, Kiz, Ankrd27, Gna12, Ndufaf1, Trip4,
Vwa5a, Osbpl11, Wnk2, Dctd, Mettl25b, Ppp1r18, Map2k2, Rb1, Nhlrc2, Pknox1, Kif3b, Mmp25, Tasp1, Slc7a10, Tgds, Xk, Gabrr2, Kank2, Spmap2, 2310057M21Rik, Arrdc4, Utp20, Ankib1, Ache, Kbtbd3,
Itga3, Azin1, Sgca, Rhebl1, Il33, Cyb5r3, Nrsn1, Map2k5, Slurp1, Zkscan17, Rasgrf1, Eif4a3, Npnt, Rigi, Hmbs, Arhgef38, Cnrip1, Igkv3-5, Metrn, Ipmk, Mix23, Plcl1, Mettl13, Atg4c, Zfyve26,
Ptk7, Frmd5, Sec14l1, Igf2r, Shld2, Pnck, Ppp6c, Hmces, Sptlc1, Lpar2, Pdgfrl, H2-DMb2, Mrpl58, Zfp263, Mindy2, Tbp, Limk1, Hspb1, Krtcap3, Kcnq5, Tm4sf5, Cdk19, Gm14305, Igkv1-35, Musk,
Gm10722, Atf1, Alpl, Arpc5, Sdk2, Ctbp2, Kcnv1, Hs3st5, Traj41, Tacr1, Slc48a1, Hs3st1, Slc60a2a, Tapbp, Atp6v1a, Diaph3, Fam181b, Bzw2, Acp6, Prdm5, Atxn7l3b, Vps37a, Vasp, Srpk1, E2f5,
Polr2h, Sema6b, Scrt1, Rnf14, Alg1, Arnt2, Xrcc2, Nudt5, Apbb3, Utp4, Uba2, Saxo1, Ttll11, Raf1, Nfya, A930033H14Rik, Gpc4, Cav1, Tmprss4, Zfp637, Cd274, Vps37d, L3mbtl3, Dido1, Cpne1,
Sumo1, Usp24, Gtf3c1, Huwe1, Ints4, Babam2, Cad, Cop1, Guf1, Bcdin3d, Slc5a8, Parpbp, Pcnx2, Dsg2, Sec22c, Olfml2b, Ndufaf4, Ythdf3, Ubl4a, Dll1, Dis3l, Cdk2, Fbxw17, Zfp867, Ublcp1,
Dzip1, Slc15a3, Pak1, Slx1b, Col15a1, Ints11, Ankrd34b, Sart3, Fip1l1, Prep, Elp4, Myb, Sparc, Trim65, Hycc1, Rnf41, Erlin1, Mical1, Ndufa10, Prr36, Srrd, Atl2, Stard10, Nr1d1, Ythdc2,
Gramd4, Uqcc4, Adh5, Dlgap3, P2rx7, Rpl38, Ttyh3, Ankrd35, Dlat, Arhgef6, Ccdc127, Gatad2b, Fbxl16, Zfp106, Dnajc24, Ehbp1l1, Dcp1a, Il17ra, Cacna1e, H2ac25, Rpl8, Plat, Wdr45, Coro1c, Cox6c,
Aar2, Srgap2, Ppfibp1, Csnk1e, Ndufb9, Asah1, Zc3h7a, Ulk1, B2m, Arhgap12, Ube2u, Lyrm4, Gga1, Calm3, Podxl2, Ctif, Coq5, Rsl1, Spink2, Arfgef3, Rapsn, Dennd6b, Bpifb4, Tgif2, B230307C23Rik,
Ank2, Plce1, Frmd3, Ehd2, Or2w3b, Svil, Csnk1g3, Pcgf1, Vps72, Ndufab1, Styx, Pde8a, Cdk8, St8sia2, Psmg1, Clec2l, Hic1, Klf8, Ccdc191, Zfp703, Clec7a, Syap1, Idua, Cep19, Gbx2,
Nr2e1, Zfp300, Gdi1, Klhdc9, Plac8, Clcn5, Art2b, Glmp, Kif26a, Wnt1, 4933406P04Rik, Dync2h1, Eif3g, Nit1, Hps4, Crygd, Ccnb1ip1, Pdlim5, Nktr, Rap2a, Trub2, Ep400, Rnf157, Pcdhac1, Adora2a,
Ogdhl, Brinp3, Sh3yl1, Cd160, Itga6, Inhca, Cpox, Vps53, Rab15, 4930522L14Rik, Mtnd5, Ivns1abp, Pnisr, Casp8ap2, Ccnq, Slc72a1, Lrfn5, Sumf1, Sec61a1, Mtnd4, Tktl2, Shc4, Samd13, Igkj4, Lmtk2,
Setd1b, Pde12, Gadl1, Foxc1, Cbr4, Cipc, Epn3, Fgf13, Adamts17, H2az1, Golph3l, Nufip1, Slamf1, Pls3, Agtr1a, Phospho2, Fbxo39, Ptms, Adcy2, Hsd17b12, Garin3, Fabp3, Actc1, Dnaaf8, Qpctl,
Trappc4, Syngr1, Dmxl1, Mdga1, Grifin, Polr3g, Pcbp3, Ank1, Adamts4, Rit1, Mrpl52, Nrl, Tac4, Rab1a, Six2, Mrrf, Eprs1, Scfd2, Trpa1, Prnd, Frrs1, Grxcr1, Strip1, Mettl5, Ccdc9,
Xpnpep2, Cep164, Afg3l1, Rcor3, Osbpl5, Ahctf1, Slfn1, Card11, Rif1, Jmjd1c, Tmem11, Golga7, Hook1, Cryzl1, Vwa8, Pced1b, Ggh, Dnm3, Cryz, Whrn, Elf3, Zfp82, Hsf2bp, Tex19.1, Zc3h14,
Capn15, Dhh, Tmem192, Casd1, Akt1s1, Aldh3b1, Klk14, Odad4, Pde1b, H2-Ab1, 2010315B03Rik, H2-Q7, Prok1, Ttc8, Wee2, Mrpl34, AY074887, Irak3, Nudt4, H2ac6, Khdc4, Sycn, Aqp11, Cmc4, Pold2,
Kcns2, Tnfrsf14, Bik, Erc2, Atp5if1, Nptn, Haus6, Ikzf4, Hid1, Krtcap2, Prss53, Tamm41, Pcdh11x, Myom3, Mbnl2, Lsmem1, Ikzf2, Vma12, Ermn, Napa, D930048N14Rik, Cmtm7, Nmnat1, Cetn3, Serpinh1,
Pink1, Pltp, Eml5, Arsg, Htra3, Plppr1, Rps5, Cd2bp2, Emc9, Srsf5, Slc30a6, Sostdc1, Gpr20, Htatip2, Cd72, Ogt, Exosc1, Mex3b, Tmem169, Bet1, Cxcl1, Dok3, Cacna1c, Dtl, Alox12b,
Otop1, Arl2, Rps9, Glipr1, Dnajc13, G430095P16Rik, Clpp, Adcy9, Mknk1, Cabyr, Vps45, Phf1, Twsg1, Golga5, Prpf8, Grin2b, Pex11g, Chek1, Aoc1l3, Nat3, Nkain3, Pou4f2, Mgat3, Rims4, Camta2,
Zfp948, Msrb3, Ceacam19, Knstrn, Zw10, Atp2c2, Golim4, Itgb3, Mustn1, Lsm8, Vrk1, Chmp2b, Tmem271rt, Nr4a2, Mre11a, Abhd4, Txndc17, Gm16223, Nat9, Ghitm, Mss51, Exoc6b, Or8g4, Scamp4, Ptpn11,
Nipsnap3b, Sympk, Zbtb26, Mon2, Drc2, Gal3st1, Gm14393, Smim41, Ndst3, Cbr1b, Trmt9b, Rmdn3, Scpep1, Gm9903, Slc39a13, Ubxn10, Sfxn5, Dydc1, Uaca, Slc38a1, Zfp780b, Dpy19l2, Lrrc23, Clec12a, Gpm6a,
Cisd3, Abtb2, Socs6, Isy1, Kcnk16, Sh3bgrl, Krt86, Ackr3, Cenps, Usp13, Sema3b, Sdhd, Miip, Top2b, Mei1, Bdp1, Dgcr6, Gimap8, Ofd1, Krtap10-29, A630001G21Rik, Ppp2r1a, Mast4, Chd7, Tuft1,
Inka2, Elmod1, Scg2, Cmtm8, Tm6sf2, Mrpl41, Mcl1, Mob2, Myd88, Ankzf1, Tmem176b, Fhod3, Map3k13, Aggf1, Rpl30, Ocel1, Klk11, Rgs22, Ythdc1, Frmd4a, Ppp1r16a, Cdc123, Tmem204, Iqsec2, Nnt,
Tbrg4, Pdgfb, Cycs, Lrrtm2, Gcnt4, Slx9, Tnpo2, Tepsin, Adck5, Rec114, Slc2a9, Ube4a, H13, Mvk, Hspa9, Tuba1b, Pm20d1, Sp100, Yars1, Hhex, Polr2i, Napsa, Traf7, Uty, Sdc3,
Tmc6, Fastkd5, Tro, Mgat5b, Med16, Gm10721, Cenpx, Atp1b3, Nsun2, Meaf6, St8sia6, Lep, C1qtnf1, Bcl2l11, Xkr6, Sult2b1, Gtf2ird2, Herpud2, Plekho1, Scfd1, Sdhaf3, Gpatch8, Tmc5, Zfp105, Hsf2,
Mroh2a, Haus5, Sec31a, Tmem150b, Nudt14, Pole, Insig1, Cemip2, Tlcd3a, Hmgn2, Lats2, Ntrk1, Zfp30, Tagln3, Adamts10, Shpk, Dnm1, Rps19, Nfkbid, Zdhhc13, Tecpr1, Atp5f1a, Ccdc200, Cyp1b1, Lats1,
Clns1a, Hoxb2, Ocrl, Sh3bp1, Zfp949, Il1rl1, Trim47, Rlf, Zfp628, Mrpl30, Zfand2b, Sgsh, Pafah1b3, Accs, Tgfb1i1, Clu, Usp46, Clptm1, Il1a, Erlin2, Lipt1, Intu, Ogg1, Ubxn11, Sox9,
Tfg, Krt87, Neurl2, Cpne4, Laptm5, Sat1, Krt42, Fam135a, Kcnip3, Casz1, Cmip, Ccdc74a, Galc, Pip5k1a, Rab8a, Gtf3c4, Teddm2, Pld1, Bpi, Cdip1, Rnf123, Ccdc97, Nsdhl, Epb41l4a, Vcpkmt,
Pmepa1, Mapk12, Nr2f1, Cep63, Ptgs1, Nudt2, Ric8a, B230217C12Rik, Snx11, Sqle, Rasl11b, Relt, Arfrp1, Zbtb48, Secisbp2, Nrde2, Ch25h, Gstt2, Hnrnpr, Daam2, Vti1a, Scn8a, Rev1, Atp5f1e, Zcchc2,
Exoc2, Zscan10, Zfp40, Rpl28, Cdx1, Pbx3, Spdya, Dusp6, Cdt1, Kif11, Rab18, Dynlt4, Cbx6, Elavl4, Rpusd4, Sptbn4, Tns1, Lipm, Kcnh2, Slc5a9, Lrrc43, Prkcd, Trim30a, Schip1, Ephx1,
Wdr13, Wdr95, Tph2, Nucb1, Slc35a4, Zfp236, Fbxl7, Irgm1, Znhit3, Rcan1, F2rl3, Hif3a, Acbd4, Gpr63, St8sia5, Grk2, Gkn3, Pik3r3, Spata31e2, Socs5, Gm9817, Cpm, Soat2, Casc3, Bbs10,
Mrpl9, Arhgap24, Ubash3a, Rfc1, 1110004F10Rik, Rbm3, Tenm2, Mllt3, Pnma2, N4bp3, Ppic, P2rx3, Dync1li1, Ptgfrn, Polr2e, Tut7, Wnt8a, Rab29, Bicd2, Arhgef7, Ajm1, Klk4, Crnkl1, Slc15a4, Tfap2c,
Pphln1, Henmt1, Wwc2, Mtcl1, Uqcrc1, Tpra1, Utp11, Per2, Pip5k1c, Zc3h8, Cln3, Dnajc8, Lst1, Tmem53, Slc34a3, Trhr2, Pidd1, Suv39h1, Hnrnpul1, Col16a1, Atp6v0d1, Babam1, Abca14, Bmpr2, Cfap74,
Zfp516, Lpxn, Lpin2, Igkv4-80, Mmp23, Fbxo16, Arid2, Fahd2a, Smarca5, Defb19, Aspg, Slc39a5, Nxph1, Rest, Adat2, Ttc13, Pgam1, Ncapd2, Igkv6-23, Strip2, Ints3, Pex5l, Kctd3, Cdx4, Syt17,
Chac2, Slc22a15, Stt3b, Paqr5, Ift81, Epha3, Pip4p2, Hand1, Pcdha4b, Ncapg, Gucy1b1, Peli2, Rabep2, Zfp784, Alyref2, Ugt1a10, Dusp26, Fasn, Fbxo36, Ddx55, Zfp354b, St3gal3, Vdac2, Fmc1, Nop56,
Slc35e2, Svbp, Ano5, Gm29609, Ints8, Cntd1, Shisal1, Apom, Srrm3, Amdhd2, Ift80, Dock5, Acvr1, Dennd3, Zbtb38, Tor3a, Nefh, Otx1, Sucla2, Thnsl2, Ak3, Gss, Pacrgl, Hivep2, Cep126,
Poc1a, Trappc3, Tgm4, Rpl22, Stk36, Gnb2, Tor1b, Dnase1, Klhl24, Usp10, Eif4h, Sgpp1, Pon1, Tgtp2, Crebzf, Ubl3, Polr3d, Vax2, Ap5b1, Thbs4, Kctd17, Zbtb9, Gnpda1, Dusp13, Dvl2,
Setd5, Tfb2m, Arhgap31, Smim43, Glmn, Usp43, Casp8, Obsl1, 4930503B20Rik, Itpkb, Il1rapl1, Cetn4, Kyat3, Cpq, Ufl1, Ibtk, Dennd2d, Mtx2, Naa30, Hccs, Rad17, Kars1, Stam2, Zfp345, Zc3h4,
Col4a3, Pdzd2, Cep72, Naip6, Slc32a1, Letm1, Rps27a, Ston1, Arpp19, Cdh24, Jade2, Zfp184, Derl3, Bacc1, Dnai7, Hsf4, Mtor, Cpa3, Zbtb7a, Fgfr4, Arhgap21, Zfp790, Dip2c, Map1lc3a, Zfp512,
Tns3, Rrp9, Tufm, Ube2e3, Gm21974, Terf1, Rxrg, Cntn4, Mrps35, Ovol3, Slc33a1, Atp2b2, Mapkapk3, Mpped1, 4921504E06Rik, Rpap3, Fam78a, Fam216a, Rnf144b, Igkv3-1, Cd40, Cmbl, Nfil3, Kmt2b, Psma3,
Synpr, Calcrl, Itga8, Polr2l, Ighv8-2, Snx31, BB014433, Mapkbp1, Pyroxd2, Scoc, Pot1b, Rps23, Adamdec1, B4galt3, Cdk17, Icmt, Fcrl6, Ndufc2, Caskin1, Marchf4, Lrrc24, Gsx2, Pgpep1l, Sv2a, Tmem177,
Phf7, Scyl2, Bola2, Chd1l, Pmf1, Igkv4-78, Igsf9b, S1pr1, Smpd3, Chuk, Rbm46, Nip7, Mcpt8, Cacng2, Nhsl2, Hexim1, Slc39a14, Igfbp5, Zfp90, Epb41l1, Clec2m, Rpn2, Kcnc3, Terf2, Xpc,
Gcsam, Cilp2, Zdhhc9, Nol4l, Zfp296, Tsc22d2, Slc45a3, Ptprr, Shcbp1l, Lrp10, Def8, Sox12, Capn8, Fdft1, Uspl1, Ankrd53, Stk33, Rhbdd3, Hp1bp3, Ptpn3, Slc8b1, Bpgm, Eif3k, Lrpap1, Tmpo,
Zdhhc12, Inf2, Pik3ap1, Rnase6, Lig1, Celsr1, Uba3, Cpt1a, Cyth1, Rhbg, Fbxw19, Rcc2, Evl, Grik3, Ca1, Oosp1, Gimap6, Skic2, Gm21985, Mrpl22, Trpc7, Hnrnph3, Or9e1, Agbl2, Gmip,
Coq3, Bzw1, Pdxk, Rpl10, Numa1, Itprip, Ppil4, Nfs1, Faf1, Gatad1, Apba3, B3gnt7, Hadhb, Ptgr1, Necab3, Pdlim1, Pnpla7, Ogn, Rabgap1, Atg16l2, Abcg2, Cks1b, Riox1, Tnfsf18, Polr3e,
Nup85, Cops7a, Tmsb10, Pklr, Hinfp, Gm10719, Prune1, Sstr3, Hnrnpa2b1, Evi2b, Psd4, Pllp, Klhdc2, Stimate, Brd4, Jph1, Hnrnpa3, Enox2, Atosb, M1ap, St3gal6, Rsph10b, Taf11, Tada1, Atp6v1e2,
Ndufb8, Areg, Dr1, Bin1, Rabggta, Gcgr, Tbcd, H1f5, Mief1, Pld2, Fbn2, Pfkl, Hnrnpll, Rala, Tmem132c, Plekha8, Nudt3, Dram1, Caskin2, Map2k6, Begain, Snph, Hace1, Hes2, Brd10,
Calcoco2, Tnfrsf18, Ppp1r36dn, Cdh2, Gm29427, Spn, Map3k4, Fam98a, Acsm1, Usf2, Gin1, Gabpa, Csrnp2, Tex2, Dcaf5, Mllt1, Cd53, Magel2, Polr1h, C2cd4a, Srsf11, Pigyl, Snw1, Or9s23, Rps7,
Sult5a1, Togaram1, Ap3b1, Tmed2, Tlr3, Rnpc3, Kcnma1, Lyrm2, Xpnpep1, Slc22a23, Ptgis, Myocd, Gramd1b, Ppp1r42, Fbln7, Scgb1b27, Smtnl2, Gtpbp8, Xkr7, Tlr4, Tsnaxip1, Tle6, Trim10, Arl4a, Tmem161a,
Myh3, Gm28053, Ighv8-5, Slco6c1, Dstn, Scube1, Aebp2, Usp42, Rai1, Iqck, Tuba8, Kat7, Mrps31, Ercc6, Pxylp1, Gm10717, Dnajb12, M6pr, Ak7, Urad, Derl1, Duoxa2, Rnf44, Tmem255b, Zmynd15,
Slc35e4, Trappc10, Uprt, Gpr162, Igkv8-27, Ccsap, Gpr171, Rfx8, Atad2, Cdyl2, Spag6, Prkrip1, Rab4b, Ubb, Nudt8, Mapk1, Atp2b3, Cyth3, Plekha7, Nrp1, Amhr2, Myo3a, Ddx56, Isca1, H2ac12,
Litaf, Des, Slc18b1, Bloc1s3, Fermt3, Cd86, Ppp1ca, Plbd1, Hes6, Scamp1, Dalrd3, Tubb5, Dolk, Drap1, Anapc13, Fam53a, Plcxd1, Card14, Cactin, Ebf4, Abce1, Ubxn7, Phyhd1, Dgki, Tram1l1,
Or6c38, Rasl12, Ppp1r3f, Gnao1, Mrpl2, Cdc73, Nav1, Mccc1, Prr18, Wdr48, Tle3, Ippk, Adamts3, Zfp800, Rbms3, Tmem116, Nt5c, Gyg1, Tmem234, Zfp266, Rrp15, Chst9, Treml4, Col25a1, Gm43517

Transcription factor: Tcf3 (transcription factor 3)
